# canonical Wnt signaling pathway

Organism: Macaca mulatta
Source: Gene Ontology annotations
Aspect: biological process
Evidence codes: IBA biological aspect of ancestor; IEA electronic annotation

A type of Wnt signaling pathway in which Wnt binding to its receptor on the surface of a target cell results in the by propagation of the molecular signals via beta-catenin, and end with a change in transcription of target genes. In this pathway, the activated receptor signals via downstream effectors that result in the inhibition of beta-catenin phosphorylation, thereby preventing degradation of beta-catenin. Stabilized beta-catenin can then accumulate and travel to the nucleus to trigger changes in transcription of target genes.

Genes annotated directly: involved in, IBA; IEA (29):
WNT2B, SFRP2, FZD2, FZD3, CTNNB1, LEF1, PYGO1, WNT8A, WNT8B, FZD10, WNT9B, WNT7A, FZD7, BCL9L, WNT10A, WNT3, SFRP1, FZD4, WNT9A, WNT10B, WNT3A, FZD8, WNT4, DIXDC1, BCL9,
WNT2, FZD5, TCF7L2, WNT1

Genes annotated directly: involved in, IEA; IBA (4):
- DVL1 (dishevelled segment polarity protein 1)
- DVL2 (dishevelled segment polarity protein 2)
- DVL3 (dishevelled segment polarity protein 3)
- WNT7B (Wnt family member 7B)

Genes annotated directly: involved in, IBA (14):
- FRZB (frizzled related protein)
- SFRP5 (secreted frizzled related protein 5)
- PYGO2 (pygopus family PHD finger 2)
- WNT6 (Wnt family member 6)
- FZD6 (frizzled class receptor 6)
- TCF7 (transcription factor 7)
- WNT16 (Wnt family member 16)
- FZD9 (frizzled class receptor 9)
- TCF7L1 (transcription factor 7 like 1)
- SFRP4 (secreted frizzled related protein 4)
- WNT5B (Wnt family member 5B)
- WNT11 (Wnt family member 11)
- WNT5A (Wnt family member 5A)
- JUP (junction plakoglobin)

Genes annotated directly: involved in, IEA (19):
- FZD1 (frizzled class receptor 1)
- EDNRA (endothelin receptor type A)
- SNAI1 (snail family transcriptional repressor 1)
- SIAH1 (siah E3 ubiquitin protein ligase 1)
- EDN1 (endothelin 1)
- CSNK1E (casein kinase 1 epsilon)
- RECK (reversion inducing cysteine rich protein with kazal motifs)
- GSK3B (glycogen synthase kinase 3 beta)
- AXIN2 (axin 2)
- EDNRB (endothelin receptor type B)
- FOXD1 (forkhead box D1)
- KLF4 (KLF transcription factor 4)
- LRP5 (LDL receptor related protein 5)
- LRP6 (LDL receptor related protein 6)
- ADGRA2 (adhesion G protein-coupled receptor A2)
- SIAH2 (siah E3 ubiquitin protein ligase 2)
- GATA3 (GATA binding protein 3)
- FRAT1 (FRAT regulator of WNT signaling pathway 1)
- EP300 (E1A binding protein p300)

Further genes annotated to more specific terms (1):
SMAD7

Identifier: GO:0060070
Synonyms: canonical Wnt receptor signaling pathway; canonical Wnt-activated signaling pathway; Wnt receptor signaling pathway through beta-catenin; Wnt receptor signaling pathway via beta-catenin; Wnt receptor signalling pathway through beta-catenin
Parent terms: is a Wnt signaling pathway
Child terms with annotated genes: beta-catenin destruction complex disassembly (1)
